GO term: sphingolipid delta-4 desaturase activity
Species: Nakaseomyces glabratus CBS 138
Database: Gene Ontology annotations
Description: Catalysis of the reaction: an N-acylsphinganine + 2 Fe(II)-[cytochrome b5] + O2 + 2 H+ = an N-acylsphing-4-enine + 2 Fe(III)-[cytochrome b5] + 2 H2O.
Identifier: GO:0042284
Synonyms: delta-4 sphingolipid desaturase activity
Parent terms: is a oxidoreductase activity, acting on paired donors, with oxidation of a pair of donors resulting in the reduction of molecular oxygen to two molecules of water
Aspect: molecular function
Evidence codes: IEA electronic annotation

Genes annotated directly (1):
- SUR2 (sphingosine hydroxylase): enables, IEA
